Chronic lung disease
Homo sapiens, Human Phenotype Ontology gene annotations

According to the definitions of the American and British Thoracic Societies, including pulmonary functional tests, X-rays, and CT scans for items such as fibrosis, bronchiectasis, bullae, emphysema, nodular or lymphomatous abnormalities.

Identifier: HP:0006528
Parent terms: is a Abnormal respiratory system physiology

Genes with this phenotype in their diseases (44):
- TGFB1 (transforming growth factor beta 1): cystic fibrosis (OMIM:219700)
- SERPINH1 (serpin family H member 1): osteogenesis imperfecta type 10 (OMIM:613848)
- PTCH1 (patched 1): Semilobar holoprosencephaly (ORPHA:220386, frequent); Midline interhemispheric variant of holoprosencephaly (ORPHA:93926, frequent); Lobar holoprosencephaly (ORPHA:93924, frequent); 1 more
- DLL1 (delta like canonical Notch ligand 1): Semilobar holoprosencephaly (ORPHA:220386, frequent); Midline interhemispheric variant of holoprosencephaly (ORPHA:93926, frequent); Lobar holoprosencephaly (ORPHA:93924, frequent); 1 more
- STIL (STIL centriolar assembly protein): Semilobar holoprosencephaly (ORPHA:220386, frequent); Midline interhemispheric variant of holoprosencephaly (ORPHA:93926, frequent); Lobar holoprosencephaly (ORPHA:93924, frequent); 1 more
- GAS1 (growth arrest specific 1): Semilobar holoprosencephaly (ORPHA:220386, frequent); Midline interhemispheric variant of holoprosencephaly (ORPHA:93926, frequent); Lobar holoprosencephaly (ORPHA:93924, frequent); 1 more
- AFF4 (ALF transcription elongation factor 4): cognitive impairment - coarse facies - heart defects - obesity - pulmonary involvement - short stature - skeletal dysplasia syndrome (OMIM:616368); Cognitive impairment-coarse facies-heart defects-obesity-pulmonary involvement-short stature-skeletal dysplasia syndrome (ORPHA:444077, frequent)
- GLI2 (GLI family zinc finger 2): Semilobar holoprosencephaly (ORPHA:220386, frequent); Midline interhemispheric variant of holoprosencephaly (ORPHA:93926, frequent); Lobar holoprosencephaly (ORPHA:93924, frequent); 1 more
- TGIF1 (TGFB induced factor homeobox 1): Semilobar holoprosencephaly (ORPHA:220386, frequent); Midline interhemispheric variant of holoprosencephaly (ORPHA:93926, frequent); Lobar holoprosencephaly (ORPHA:93924, frequent); 1 more
- FGFR1 (fibroblast growth factor receptor 1): Semilobar holoprosencephaly (ORPHA:220386, frequent); Lobar holoprosencephaly (ORPHA:93924, frequent)
- FOXH1 (forkhead box H1): Semilobar holoprosencephaly (ORPHA:220386, frequent); Midline interhemispheric variant of holoprosencephaly (ORPHA:93926, frequent); Lobar holoprosencephaly (ORPHA:93924, frequent); 1 more
- RIPK1 (receptor interacting serine/threonine kinase 1): immunodeficiency 57 (OMIM:618108, 1/4)
- PLCH1 (phospholipase C eta 1): Alobar holoprosencephaly (ORPHA:93925, frequent)
- CDON (cell adhesion associated, oncogene regulated): Semilobar holoprosencephaly (ORPHA:220386, frequent); Midline interhemispheric variant of holoprosencephaly (ORPHA:93926, frequent); Lobar holoprosencephaly (ORPHA:93924, frequent); 1 more
- CRIPTO (cripto, EGF-CFC family member): Semilobar holoprosencephaly (ORPHA:220386, frequent); Midline interhemispheric variant of holoprosencephaly (ORPHA:93926, frequent); Lobar holoprosencephaly (ORPHA:93924, frequent); 1 more
- ITCH (itchy E3 ubiquitin protein ligase): Syndromic multisystem autoimmune disease due to Itch deficiency (ORPHA:228426, very frequent); syndromic multisystem autoimmune disease due to ITCH deficiency (OMIM:613385, 9/10)
- THSD1 (thrombospondin type 1 domain containing 1): lymphatic malformation 13 (OMIM:620244, 1/1)
- STAT5B (signal transducer and activator of transcription 5B): Laron syndrome with immunodeficiency (ORPHA:220465, frequent)
- CTCF (CCCTC-binding factor): CTCF-related neurodevelopmental disorder (ORPHA:363611, occasional)
- FOXE1 (forkhead box E1): Familial papillary or follicular thyroid carcinoma (ORPHA:319487, occasional)
- FCGR2A (Fc gamma receptor IIa): cystic fibrosis (OMIM:219700)
- FLVCR1 (FLVCR choline and heme transporter 1): neurodevelopmental disorder with microcephaly, absent speech, and hypotonia (OMIM:621060, 1/1)
- PIGY (phosphatidylinositol glycan anchor biosynthesis class Y): hyperphosphatasia with impaired intellectual development syndrome 6 (OMIM:616809, 1/2)
- DISP1 (dispatched RND transporter family member 1): Semilobar holoprosencephaly (ORPHA:220386, frequent); Midline interhemispheric variant of holoprosencephaly (ORPHA:93926, frequent); Lobar holoprosencephaly (ORPHA:93924, frequent); 1 more
- SMC1A (structural maintenance of chromosomes 1A): Semilobar holoprosencephaly (ORPHA:220386, frequent)
- CFTR (CF transmembrane conductance regulator): cystic fibrosis (OMIM:219700)
- SHH (sonic hedgehog signaling molecule): Semilobar holoprosencephaly (ORPHA:220386, frequent); Midline interhemispheric variant of holoprosencephaly (ORPHA:93926, frequent); Lobar holoprosencephaly (ORPHA:93924, frequent); 1 more
- KIAA0586 (KIAA0586): Joubert syndrome with Jeune asphyxiating thoracic dystrophy (ORPHA:397715, occasional)
- ZIC2 (Zic family zinc finger 2): Semilobar holoprosencephaly (ORPHA:220386, frequent); Midline interhemispheric variant of holoprosencephaly (ORPHA:93926, frequent); Lobar holoprosencephaly (ORPHA:93924, frequent); 1 more
- NODAL (nodal growth differentiation factor): Semilobar holoprosencephaly (ORPHA:220386, frequent); Midline interhemispheric variant of holoprosencephaly (ORPHA:93926, frequent); Lobar holoprosencephaly (ORPHA:93924, frequent); 1 more
- SFTPB (surfactant protein B): Neonatal acute respiratory distress syndrome due to SP-B deficiency (ORPHA:217563, occasional)
- BLM (BLM RecQ like helicase): Bloom syndrome (OMIM:210900)
- LAT (linker for activation of T cells): severe combined immunodeficiency due to LAT deficiency (OMIM:617514, 2/3)
- CSPP1 (centrosome and spindle pole associated protein 1): Joubert syndrome with Jeune asphyxiating thoracic dystrophy (ORPHA:397715, occasional)
- MINPP1 (multiple inositol-polyphosphate phosphatase 1): Familial papillary or follicular thyroid carcinoma (ORPHA:319487, occasional)
- HABP2 (hyaluronan binding protein 2): Familial papillary or follicular thyroid carcinoma (ORPHA:319487, occasional)
- LRRC56 (leucine rich repeat containing 56): ciliary dyskinesia, primary, 39 (OMIM:618254, 2/2)
- PRIM1 (DNA primase subunit 1): primordial dwarfism-immunodeficiency-lipodystrophy syndrome (OMIM:620005, 1/5)
- FGF8 (fibroblast growth factor 8): Semilobar holoprosencephaly (ORPHA:220386, frequent); Midline interhemispheric variant of holoprosencephaly (ORPHA:93926, frequent); Lobar holoprosencephaly (ORPHA:93924, frequent); 1 more
- SIX3 (SIX homeobox 3): Semilobar holoprosencephaly (ORPHA:220386, frequent); Midline interhemispheric variant of holoprosencephaly (ORPHA:93926, frequent); Lobar holoprosencephaly (ORPHA:93924, frequent); 1 more
- STAG2 (STAG2 cohesin complex component): Semilobar holoprosencephaly (ORPHA:220386, frequent); Alobar holoprosencephaly (ORPHA:93925, frequent)
- ZNF699 (zinc finger protein 699): DEGCAGS syndrome (OMIM:619488, 1/13)
- LRBA (LPS responsive beige-like anchor protein): combined immunodeficiency due to LRBA deficiency (OMIM:614700, 3/5)
- PEPD (peptidase D): prolidase deficiency (OMIM:170100)
